RNF141
Homo sapiens, miEAA, miRTarBase mature

microRNAs (23):
hsa-miR-4735-5p hsa-miR-5680 hsa-miR-6872-3p hsa-miR-6856-5p hsa-miR-361-5p hsa-miR-6758-5p hsa-miR-203a-3p hsa-miR-5688 hsa-miR-411-5p hsa-miR-569 hsa-miR-124-3p hsa-miR-3149 hsa-miR-32-5p hsa-miR-590-3p hsa-miR-33a-3p hsa-miR-4715-3p hsa-miR-4775 hsa-miR-409-3p hsa-miR-6832-5p hsa-miR-192-5p hsa-miR-495-3p hsa-miR-5000-5p hsa-miR-2053
